# LUZP1 20508642 ChIP-Seq ESCs Mouse

Organism: Mus musculus
Source: Enrichr library ChEA 2022
Set type: target genes near binding peaks of a transcription factor in ChIP experiments
Resource: https://maayanlab.cloud/chea3/

Genes (1480):
Nodal, Hnrnph1, Ppp2ca, Itpk1, Cct2, Apc2, Zbtb7a, Nubpl, Ccdc59, Mrpl36, Sarnp, Kpnb1, Sirt1, Efemp1, Slc6a4, Cbll1, Hddc2, Arhgap18, Pik3r6, Slc25a16, Nsg2, Slc47a1, Syde1, Srcin1, Plek,
Spred2, Rhbdd3, Ckb, Pomc, Peli1, Adi1, Slc5a8, Avil, Eml1, Polk, Atad5, Phlda1, Vps54, Tspyl4, Slc26a3, Plxnc1, Sun3, Tmem229b, Snrpd3, Itgb3, Dip2a, Madcam1, Pdia6, Ppp1r13b, Adra1b,
Chchd10, Amdhd1, Epn2, Rps6kb1, Osm, Nup88, Smg6, Rad50, Bcr, Slc16a7, Adamtsl5, Pttg1, Erap1, Col1a1, Rasa1, Ipmk, Lama2, Tcp11l2, Sav1, Gabra6, Rpf2, Jag2, Qtgal, Cpsf6, Ublcp1,
Rgs9, Cnrip1, Sack1g, Taar5, Tspan15, Hoxb1, Slc25a3, Sh3pxd2b, Rdm1, Ap1b1, Ccdc138, Ltbp2, Pigl, Efcab5, Serinc1, Sec23a, Myh2, Nhsl1, Tmigd1, Suz12, Fbxo7, Col13a1, Stat5a, Map3k9, Cacng5,
Tmcc3, Slc6a3, Cisd1, Adap2, Cpd, Cdc6, Osbpl7, Il5, Bsg, Slc35f1, Ncoa7, Eif4ebp2, Rasl10b, Prkar2b, Gck, Onecut3, Gna11, Bod1, Tex14, Hspa4, Gje1, Nf1, Prep, Ncor1, Rab5b,
Hace1, Tdg, Tmprss9, Cs, Zfp62, Mat2b, Arhgef15, Naca, Map4k5, Tns3, Rhbdf1, Msgn1, Sdc1, Esr1, Sh3bp5l, Lif, Fgd6, Osbp2, Gphn, Rnd2, Baz1a, Aldh1l2, Tmtc2, Krt24, C1ql1,
Stxbp5, Id2, Ccdc85a, Tada2a, Setd3, Mknk2, Tle6, Gna15, Bptf, Cdc42ep4, Mfap3, Dlg4, Lpin1, Cd7, Tmem18, Dusp14, Nudt4, Ddc, Edar, Ptprr, Npepps, Gopc, Samd5, Traf4, Ckap4,
Usp32, Myo18a, Rffl, Sirt6, Tph2, Csnk1g2, Ccm2, Heatr6, Timm13, Ptbp1, Rgs17, Wnt3a, Grb7, Ddx56, Nus1, Col6a1, Fam162b, Clint1, Fam161a, Arl4d, Stx8, Llgl2, Ccng1, Themis, Taar6,
Pex7, Rev3l, Lrriq1, Popdc1, Stac3, Icam2, Fgf18, Ndel1, Tektl1, Urgcp, Ipcef1, Dgka, Fabp6, Prps1l1, Cited2, Shprh, Pawr, Shmt1, Eef2, Spmap2, Arsg, Fam110c, Ubtd2, Ccl2, Cdk5rap3,
Ddit4, Ccdc28a, Dhrs7, Stk11, Abca7, Etaa1, Ddx50, Trpv2, Usp43, Rab11fip4, Coq10a, Pitpna, Chac2, Fam184a, Trpm2, Apba3, R3hdm2, Yeats4, Nup43, Lrrc20, Dse, Il23a, Tmem200a, Fyn, Agap2,
Aldh3a2, Cpeb4, Timd4, Tab2, Rnf126, Polr2e, Maml1, Eml6, Ypel2, Nipsnap1, Col6a2, Samd3, Rnf130, Upp1, Glp2r, Oit3, Med16, Kcnip1, Hecw1, Mboat1, Igfbp1, Dhx8, Naglu, Nog, Ormdl3,
Hnrnph3, Fabp7, Scamp4, Nmbr, Enpp1, Myl7, Slc35e4, Sec14l4, Gpr75, Trim16, Aire, Pwp2, Rtn1, Itga2b, Asap2, Frs2, Nup107, Taar9, Eid3, Akap7, Med9, Cdkl1, Npas3, Egln3, Sim1,
Rps15, Neurod4, Vgll2, Npr3, Enpp3, Slc22a5, Tnfsfm13, Odf4, Stx11, Dact1, Ccdc6, Gfod1, C1qtnf2, Arl1, Slc29a3, Prss38, Nt5dc1, Pes1, Inhbc, Midn, Nrxn3, Itgae, Hsf2, Utp18, Doc2b,
Sap30l, Tmtc3, Rsph4a, Eea1, Npffr1, Foxi1, Alox12, Grik2, Pfkl, Ahi1, Chga, Lingo3, Map2k6, Pomt2, Wdr18, Lrig3, Polr2a, Gstz1, Sgcd, Papola, Obscn, Ube2g1, Ccdc69, Usp22, Fzr1,
Neurog3, Numb, L3mbtl3, Smyd4, Nova1, Utp20, Zpbp, Slc35b1, Chmp6, Acly, Myh3, Ddt, Snrpf, Adcy2, Adora2a, Moxd1, Cabp7, Btnl9, Rap1b, Tmem106a, P4ha1, Grap, Pank3, Kdm6b, Rtn4,
Pgam2, Echdc1, Inhbe, Zfp3, Brip1, Tbcd, Gpx3, Nxph3, Trappc10, Fam117a, Elac2, Adat3, Prop1, Hebp2, Igf2bp1, Kcnmb4, Zfp2, Helz, Akap1, Srgap1, Cdc50b, Osr1, Wnt3, Hcn2, Myl4,
Appbp2, Frk, Zbtb24, Nfyb, Myf6, Npc1l1, Hint3, Fbxo33, Vps41, Nr1h4, B4galnt1, Grin2c, Sobp, Gtf2a1, Lrrc10, Smurf2, Slfn5, Dhx58, Rspo3, Txnrd1, Ikzf1, Eya4, Itgb1bp1, Psme4, Ptprg,
Blmh, Rab36, Nsf, Vezt, Tbx4, Pex3, Thra, Stac2, Myo1g, Flt4, Gabrb2, Stox1, Gamt, Stat2, S100b, Trib2, Tube1, Tom1l2, Shc2, Rnf185, Purb, Havcr2, Sycp3, Tmem17, Sfi1,
Slc36a3, Cyb5d1, Tacr2, Plk5, Nmur2, Fgf22, Meox1, Dhrs7b, Zcchc10, Alox15, Rpl38, Mrc2, Hkdc1, Mbtd1, Hacl2, Wnk2, Snx3, Inf2, Vwc2, Hs3st3a1, B3gnt2, Ulk2, Ahsa1, Dyrk2, Pitpnc1,
Stxbp4, Scyl2, B4galnt2, Epm2a, Usp44, Gen1, Lrrtm3, Serpina10, Ddx21, Atp10b, Drg2, Zmiz2, Thoc5, Aatf, Efna2, Cnot8, Ccr7, Rab32, Mettl1, Plekhg1, Kif5a, Tex2, Fos, Grin3b, Ap4s1,
Slc1a6, SI, Nr2c1, Arhgap27, Tbk1, Gnaz, Abca13, Cnksr3, Xbp1, Dap, Baz2a, Dnajb12, Etv4, Ttll6, Galc, Canx, Ust, Myo1d, Zbtb2, Sipa1l1, Myh4, Dtx3, Nap1l1, Socs2, Ryr2,
Sar1b, Ccnjl, Rnf217, Ltc4s, Pcmt1, Max, Ccl3, Nkx2-1, Mif, Fhit, Raet1e, Lum, Pik3r5, Krr1, Chst11, Plk2, Sez6, Ank3, Scml4, Ackr5, Metap2, Hal, Kctd4, Frmd6, Krtap10-10,
Kpna2, Dhrs7c, Map3k14, Tmem107, Tmem26, Nefh, Chpt1, Mmp11, Gpx4, Dnajb9, Csnk1d, E2f6, Akap10, Tet1, Nmt1, Tug1, Ascl1, Ankfy1, Herc4, Polg2, Erbb3, Nid2, Lhx1, E2f7, Ap3d1,
Adamts14, Polr3b, Amh, Med13, Plagl1, Csrp2, Arf4, Susd2, Spop, Cdc27, Npm1, Fbxo39, Rnf157, Tcf21, Sf3b5, Ppil6, Phyhipl, Smc6, Pex13, Map2k3, Ppm1d, Ywhaq, Mmd, Slc39a5, Arhgap23,
Cct4, Wnt9a, Atp2a3, Cxcl16, Sgpl1, Fuca2, Kremen1, Atpaf2, Hbs1l, Upb1, Fam13c, Abr, Angel1, Taok1, Hs3st3b1, Bbs10, Gdf11, Ankrd48, Ssh2, Pelp1, Cradd, Cdc42se2, Vsnl1, Cdc34, Gjd3,
Qrsl1, Prkca, Vip, Cox10, Slit3, Ostm1, Celf5, Ppa1, Alkbh5, Edil3, Sntg2, Tjp3, Dlx4, Cry1, Pbld1, Slc22a16, Cstb, Ndufs7, Slc2a12, Ccdc38, Aftph, P4ha2, Tnfaip3, Txlnb, Sec14l3,
Erlec1, Inpp5j, Ppp1r14c, Alx1, Spns3, Rassf3, Zdhhc17, Nkain2, Btbd2, Fzd2, Cryba1, Camk2b, Nup37, Nudcd3, Cacna1g, Mical1, Dock2, Slc41a2, Rnf112, Dld, Cnot2, Glra1, Nrn1, Il12b, Asgr1,
Coro6, Gipc3, Tbxa2r, Tmem19, Dlk1, Ado, Hivep2, Itk, Rps26, Wfikkn2, Spaca3, Tpd52l1, Ly86, Nfkbia, Lims1, Prkch, Sec24a, Shpk, Kif2b, Rfx4, Dnajc12, Cyfip2, Gtpbp4, Nin, Slc26a11,
Mcm9, Mrm1, Smpd2, Gria1, Llph, Rapgef6, Atox1, Grip1, Lss, Rnf43, Col10a1, Pttg1ip, Rnft1, Cdk17, Arid5b, Plekhg3, Ferd3l, Hnf1b, Tbpl1, Slc16a11, Tbc1d9b, Pwwp2a, Foxo3, Sbno2, Mtrf1l,
Top3a, Msrb3, Heatr5a, Wnt9b, Glod4, Ccdc88c, Tnrc6c, Zwint, Taar2, Myb, Efcab9, Prf1, Kcns3, S1pr4, Prim1, Fstl3, Rufy2, Alox12b, Appl2, Arhgap5, Vezf1, Scpep1, Grm1, Rcvrn, Armc2,
Limd2, Psmd11, Actr6, Cdrt4, Phactr2, Crlf3, Pitpnm3, Akap12, Cobl, Arhgap9, B9d1, Ubb, Srgn, Usp36, Ptprk, Cnpy2, Adat2, Krt14, Tbc1d30, Mapk9, Zc3h10, Ftcd, Nampt, Ntn4, Polrmt,
Ptprb, Map3k3, Itga7, Gadd45b, Slc13a2, Igf1, Hus1, Lsm11, Hapln1, Acsl6, Ngfr, Scgb3a1, Clvs2, Gemin5, Btg1, Slc19a1, Gpr6, Syt1, Mdm2, Ctnna3, Pnpt1, Polr3a, Smoc1, Tmem63c, Phospho1,
Caps2, Map3k5, Psen1, Wscd1, Esr2, Ifngr1, Tekt1, Il20ra, Egr2, Ascl4, Nos2, Sgsm2, Cdkl3, Taar1, Krtap10-4, Pip5k1c, Zmat5, Gngt2, Cpsf2, Sesn1, Lgr5, Stc2, Ppil4, Pus10, Gabrp,
Wdr89, Rab3ip, Trmt11, Sstr2, Mex3d, Per1, Lrp1, Gphb5, Gdf10, Nufip2, Krtap12-1, Pno1, Hlf, Ap2b1, Mnt, Adra1a, Dusp6, Tnfrsf13b, Slc35e3, Ano4, Axin2, Fbxl20, Bhlha9, Ube2ql1, Helb,
Lcp2, Ikbip, Arf1, Cd300lb, Timm22, Fancl, Ppp1r12a, Egfr, Gprc6a, Lyst, Marcks, Rhot1, Ddo, Ascc2, Smtnl2, Sh3rf3, Vpreb3, Mcm3ap, Hsp90b1, Rrm2, Palm, Hcfc2, Thop1, Slc43a2, Tbc1d10a,
Fstl4, Tspyl1, Tnip1, Xpo1, Heca, Nlrp3, Med23, Cartpt, Usp15, Socs7, Shmt2, Myct1, Plxdc1, Anapc16, Chst3, Ctdsp2, Pias4, Dnmt3l, Anxa6, Itgb2, Dhx40, Gpx5, Dazap1, Ros1, Myo1a,
Kcnj12, Dapk3, Ddx52, Ccdc88a, Slc38a10, Ikzf4, Sparc, Vps53, Nr2e1, Gls2, Asf1a, Pln, Slc5a10, Rps12, Rasgef1c, Uqcr11, Spic, Hic1, Arl4a, Nf2, Derl3, Apaf1, Aig1, Ncln, Ksr1,
Fignl1, Cacng4, Pwp1, Sgk1, Ykt6, Adam11, Vdac1, Vnn1, Slc36a1, Commd1, Arid3a, Six1, Prmt2, Oprm1, Pcbd1, Prkd1, Mrps24, Map2k4, Slc35d3, Zfc3h1, Tob1, Xtbd1, Gns, Spag9, Slc16a10,
Sumo3, Abca5, Rps27a, Hk1, Slc25a19, Ccdc42, Trpv1, Hdac9, Dnmt3a, Casp14, Mink1, C2cd4c, Smpdl3a, Gstt2, Cacng1, Ranbp2, Gcc2, Tcf3, Cct6b, Ric8b, Slc22a4, Psmd12, Atoh7, Rasl10a, Ankrd40,
Ylpm1, Traf3ip2, Il22, Ppm1a, Znhit3, Jsrp1, Synpr, Unc5b, Ttc19, Reep3, Utrn, Actg1, Nfic, Vta1, Plcd3, Creb3l3, Lig3, Efcab3, Rexo1, Dcn, Elk3, Nipal4, Cand1, Atxn7l1, Rph3al,
Plekhj1, Ncoa1, Cyb5d2, Trim7, Pcnt, Ugp2, Timeless, Lgals8, Bicc1, Anks1b, Mthfd1l, Ndufa12, Rock2, Asgr2, Gtf3c6, Gdpd1, Dohh, Tekt3, Nav3, F2rl1, Arid2, Wwc1, Abt1, Gja1, Snx11,
Fgf12, Sf3a1, Ankrd52, Tmem11, Nt5dc3, Hey2, Sos2, Timp3, Lemd3, Iah1, Vps26a, Pitx1, Stab2, Olig3, Brca1, Cdc40, Phf12, Cdk19, Nlk, Kera, Tmpo, Ccar1, Kcnk13, Xrcc3, Lgals9,
Irf1, Galnt10, Ptchd3, Smndc1, Slc39a3, Kidins220, Nt5m, Pctp, Cdhr3, Ppp1r3g, Spock2, Dot1l, Tysnd1, Kif3a, Lmnb2, Trpv3, Atp2b1, Bcl11a, Cenpv, Fbxw11, Dna2, Slc47a2, Pa2g4, Pcsk4, Pde7b,
Avpr1a, Fbll1, Zfr2, Rwdd1, Hnrnpab, Myh13, Lats1, Pdxk, Rtn4rl1, Ints2, Lta4h, Mpp2, Fnip1, Fig4, Prdm4, Cdk5r1, Rad51ap2, Reep6, Dcbld1, Adarb1, Col23a1, Myocd, Srr, Spns2, Suox,
Pipox, Engase, Slc38a12, Pcdh15, Sdr9c7, Rhob, Slc6a15, Lilrb4a, Ggnbp2, Kcnj2, Mybpc1, Ntn1, Adcy1, Hs3st5, Rassf9, Nuak1, Mdh1, Rptor, Ifng, Lin28b, Ogdh, Adamts2, Pik3ip1, Tmem100, Reps1,
Myf5, Mycn, Cdk4, Iyd, Hmg20b, Cuedc1, Nudcd2, Adora2b, Tfam, Dtnb, Sash1, Supv3l1, Pmch, Rel, Kcnc2, Mboat2, Grb2, Crhr1, Smarce1, Drg1, Pofut2, Tmt1b, Taf1b, Cnot6, Trim37,
Igfbp3, Pafah1b1, Stk10, Slc25a17, Tbx2, Supt6, Ptprq, Glipr1, Glipr1l2, Hpcal1, Adcy3, Bclaf1, Pom121l12, Zswim7, Tsfm, Uqcr10, Zzef1, Esrrb, Omg, Pdlim4, Nek10, Tmem220, Bend3, Slc16a9, Acyp2,
Gstt4, Lrp11, Prdm1, Ankfn1, Aurkb, Il9r, Fbxo30, Stx7, Thap2, Pkib, Ube2o, Fat2, Meis1, Rtkn2, Grhl1, Il22ra2, Mdga2, Ggt1, Sec61g, Cep68, Slc22a23, Sp2, Cep290, Vrk2, Mtmr3,
Aldh8a1, Rnf41, Xpot, Papln, Papolg, Rfx6, Lrrc3, Rnf222, Sqstm1, Ggt5, Best3, Mon2, Psma6, Gng7, Tbx21, Polm, Mypn, Kif1c, Ankrd24, Smarcc2, Rin3, Mgat1, Rnf146, Gjc1, Smarcb1,
Agpat3, Wasf1, Hdac5, Mybbp1a, Atg5, Os9, Ppfia2, Ptpn21, Synrg, Jmjd1c, Nme2, Rhobtb1, Gabrg2, Gdf7, Rhbdl3, Cfd, Nts, Nxph4, Smtn, Trim11, Mtmr4, Zbtb4, Hectd1, Ywhae, Otp,
Slc38a6, Aifm2, Pemt, Trhde, Sertad2, Prpsap2, Pdss2, Sox30, Snap47, Eftud2, Tcf7, Gabra1, Cyth1, Syn3, Sgta, Hbq1a, Kcnj16, Aff4, Patz1, Gnptab, Abhd15, Aspa, Nt5c1b, Rasd1, Gosr1,
Cpm, Adam19, Znrf3, Mrps23, Myl6b, Rprml, Nme1, Ewsr1, Lin7a, Rara, Pla2g3, Lyrm7, Aebp1, Cirbp, Pcbp3, Hormad2, Foxj1, Hs1bp3, Tmbim4, Sptlc2, Ntsr2, Acss3, Ppif, Nrbf2, Irf4,
Fbxo5, Arg1, Gzmm, Rrp1, Cmpk2, Pfkp, Tm4sf5, Tac4, Mgat5b, Col18a1, Gfpt2, Ube2d1, Trim9, Mier2, Cntrob, Lama4, Rab21, Atp6v1c2, Ahr, Trim25, Ube2n, Msi2, Mmp19, Leap2, Fasn,
Rbms2, Srebf1, Rtn4ip1, Havcr1, Eif4enif1, Erh, Mctp1, Slc17a8, Rabep1, Dhrs13, Grb10, Mpg, Syne1, Dusp18, Ranbp17, Dcaf4, Dynll2, Ltv1, Nol10, Hsd17b6, Galnt4, Asb2, Hdac2, Neurod2, Tmem97,
Dram1, Efr3b, Glipr1l1, Gosr2, Osbpl8, Cdh23, Fbxo48, Perp, Casc3, Sar1a, Csf2, Wif1, Hap1, Pecam1, Rpa1, Rufy1, Unc45b, Gas7, Cabin1, Hbp1, Fam20a, Esyt1, C1d, Ehbp1, Hint1,
Slfn14, Crk, Pmp22, Etv1, Ube2g2, Nacad, Nprl3, Pan2, Nedd1, Gstt1, Epyc, Sec63, Rdh16, Tle2, Cdk13, Irx1, Tbata, Ebf1, Mgat4c, Hand1, Abcc3, Pip4k2c, Pla2g12b, Popdc3, Trdn,
Tspan8, Lsm7, Hoxb13, Actr2, Atcay, Cnn2, Aipl1, Slc1a4, Utp6, Gdi2, Tmc6, Il3, Diras1, Shisa6, Tns4, Ptch1, Klf16, Pah, Atp8b3, Saxo6, Cimap1d, Mprip, Irak3, Map2k2, Matk,
Pld6, Kcnmb1, Hmga2, Gas2l3, Ascc1, Ppm1h, Mrpl45, Vstm2a, Tbc1d15, Gal3st1, Unc119, Cd164, Fam114a2, Limk2, Greb1, Apob, Otx1, Evi2a, Immp2l, Nab2, Aldh3a1, Inca1, Glt8d2, Fbln5, Emid1,
Apof, Wsb1, Myh10, Cdk1, Tlx3, Elane, Zc3h12d, Ddit3, Ttc1, Psap, F13a1, Tmem132e, Katna1, Grm6, Ascc3, Rmnd1, Nol11, Rnf145, Rai1, Lrrc9, Nxn, Poc1b, Sec14l1, Rap1gap2, Larp1,
St6galnac2, Ppp3r1, Tbc1d7, Lrrn3, Stat6

Study: PMID:20508642
